# agl

Organism: Homo sapiens
Source: Harmonizome dataset GeneRIF Biological Term Annotations
Set type: biological term
Association: gene-biological term associations from literature-supported statements describing functions of genes
Measurement: association by literature curation

amylo-alpha-1, 6-glucosidase, 4-alpha-glucanotransferase. This gene encodes the glycogen debrancher enzyme which is involved in glycogen degradation. This enzyme has two independent catalytic activities which occur at different sites on the protein: a 4-alpha-glucotransferase activity and a amylo-1,6-glucosidase activity. Mutations in this gene are associated with glycogen storage disease although a wide range of enzymatic and clinical variability occurs which may be due to tissue-specific alternative splicing. Alternatively spliced transcripts encoding different isoforms have been described. [provided by RefSeq, Jul 2008] (NCBI Entrez Gene Database, 178)

Genes (3):
AGL CKB RBP3
